# xenobiotic transmembrane transporter activity

Organism: Drosophila melanogaster
Source: Gene Ontology annotations
Aspect: molecular function
Evidence codes: NAS non-traceable author statement

Enables the directed movement of a xenobiotic from one side of a membrane to the other. A xenobiotic is a compound foreign to the organism exposed to it. It may be synthesized by another organism (like ampicilin) or it can be a synthetic chemical.

Genes annotated directly (1):
- Mdr49 (Multi drug resistance 49): enables, NAS PMID:2072901

Further genes annotated to more specific terms (4):
CG10226, CG7806, Mdr50, Mdr65

Identifier: GO:0042910
Parent terms: is a transmembrane transporter activity
Child terms with annotated genes: ABC-type xenobiotic transporter activity (5)
